Organism: Homo sapiens
Source: Harmonizome dataset GeneRIF Biological Term Annotations
Set type: biological term
Association: gene-biological term associations from literature-supported statements describing functions of genes
Measurement: association by literature curation

Genes (45):
SOX2 KRAS CDH1 PIK3CA MIR21 MCC RARA TNFRSF10A OLFM4 EPHB2 REG1A S100A10 HIF1A MGMT MUTYH SLIT2 CLDN18 AXIN2 MSH2 MALL MIR31 IGFBP7 MUC6 CTSE LAMC2
APC EGFR SIRT1 BRAF MIR181B1 GREM1 TFF1 BMP3 CDX2 CTNNB1 PTGS2 CDH3 MIR181B2 MYC ANXA10 MUC5AC SMAD4 PTCH1 CDKN1A MLH1

Set: serrated
